# protein-succinyllysine desuccinylase activity

Organism: Bos taurus
Source: Gene Ontology annotations
Aspect: molecular function
Evidence codes: IBA biological aspect of ancestor; IEA electronic annotation; ISS sequence or structural similarity

Catalysis of the reaction: N(6)-succinyl-L-lysyl-[protein] + NAD+ + H2O = 2''-O-succinyl-ADP-D-ribose + nicotinamide + L-lysyl-[protein].

Genes annotated directly (2):
- SIRT7 (sirtuin 7): enables, ISS; IBA; IEA
- SIRT5 (sirtuin 5): enables, IEA; ISS; IBA

Identifier: GO:0036055
Synonyms: peptidyl-succinyllysine desuccinylase activity
Parent terms: is a NAD-dependent protein lysine deacylase activity
